midbrain development
Rattus norvegicus, Gene Ontology annotations

The process whose specific outcome is the progression of the midbrain over time, from its formation to the mature structure. The midbrain is the middle division of the three primary divisions of the developing chordate brain or the corresponding part of the adult brain (in vertebrates, includes a ventral part containing the cerebral peduncles and a dorsal tectum containing the corpora quadrigemina and that surrounds the aqueduct of Sylvius connecting the third and fourth ventricles).

Identifier: GO:0030901
Synonyms: mesencephalon development
Parent terms: is a animal gross anatomical part developmental process; part of brain development
Child terms with annotated genes: substantia nigra development (2); cell proliferation in midbrain (6); corpora quadrigemina development (2); midbrain morphogenesis (1); midbrain dopaminergic neuron differentiation (11)
Aspect: biological process
Evidence codes: IBA biological aspect of ancestor; IEA electronic annotation; IEP expression pattern; ISO sequence orthology; ISS sequence or structural similarity

Genes annotated directly (16):
- Cma1 (chymase 1): involved in, IEP PMID:21396433
- Gdnf (glial cell derived neurotrophic factor): involved in, IEP PMID:16650834
- Uqcrq (ubiquinol-cytochrome c reductase, complex III subunit VII): involved in, IEA; ISO
- Wls (Wnt ligand secretion mediator): involved in, IEA; ISO
- Wnt3a (Wnt family member 3A): involved in, IEA; ISO
- Cxcl6 (C-X-C motif chemokine ligand 6): involved in, IEP PMID:18436867
- Lrp6 (LDL receptor related protein 6): acts upstream of or within, ISO | involved in, IEA
- Wnt1 (Wnt family member 1): acts upstream of or within, ISO | involved in, IEA; ISO
- Lmx1a (LIM homeobox transcription factor 1 alpha): acts upstream of or within, ISO | involved in, IEA
- Cxcr2 (C-X-C motif chemokine receptor 2): involved in, IEP PMID:18436867
- Pitx3 (paired-like homeodomain 3): acts upstream of or within, ISO | involved in, ISS; ISO
- En1 (engrailed homeobox 1): acts upstream of or within, ISO | involved in, ISO
- Lmx1b (LIM homeobox transcription factor 1 beta): acts upstream of or within, ISO | involved in, IEA
- Shh (sonic hedgehog signaling molecule): acts upstream of or within, ISO | involved in, ISS
- Acvr1c (activin A receptor type 1C): involved in, IEP PMID:8940033
- Otx1 (orthodenticle homeobox 1): acts upstream of or within, ISO | involved in, IBA; IEA

Genes annotated directly: involved in, ISO (6):
- Ctnnb1 (catenin beta 1)
- Foxb1 (forkhead box B1)
- Kdm2b (lysine demethylase 2B)
- Taf1 (TATA-box binding protein associated factor 1)
- Uchl5 (ubiquitin C-terminal hydrolase L5)
- Wnt5a (Wnt family member 5A)

Genes annotated directly: acts upstream of or within, ISO (20):
Dlg5, Kat2a, Tal2, En2, Fgfr1, Barhl1, Ndst1, Aplp2, Hes1, Fzd3, Hes3, Gdf7, Fgfr2, Rfx4, Phox2a, Smad1, Smad9, Otx2, Fzd6, Msx1

Further genes annotated to more specific terms (11):
- Asz1 (ankyrin repeat, SAM and basic leucine zipper domain containing 1)
- Csnk1d (casein kinase 1, delta)
- Fgf2 (fibroblast growth factor 2)
- Fgfr3 (fibroblast growth factor receptor 3)
- Rac1 (Rac family small GTPase 1)
- Ryk (receptor-like tyrosine kinase)
- Sos1 (SOS Ras/Rac guanine nucleotide exchange factor 1)
- Tfap2d (transcription factor AP-2 delta)
- Wnt2 (Wnt family member 2)
- Wnt3 (Wnt family member 3)
- Wnt9b (Wnt family member 9B)
